Beamys hindei: curated Gene Ontology annotations
Source: UniProt-GOA
Evidence codes: ISS sequence or structural similarity

mitochondrial inner membrane (cellular component, GO:0005743)
- MT-CYB (Cytochrome b): located in, ISS
